Transcription factor: ZNF583 (zinc finger protein 583)
Species: Homo sapiens
Database: ChEA3 tissue library, colon
Content: genes co-expressed with the factor in samples of this tissue

Co-expressed genes (300):
ZNF383, ZNF382, ZNF891, ZBTB8B, SAG, SSTR2, SLC7A14, TCF23, TMEM192, ADCY2, CCDC122, RP11-586D19.1, FAM228B, ZFP14, ZFP82, SHISA9, PGBD4, RILPL1, KCNG4, SVOP, ZNF26, ZNF426, TRIM73, MYLK3, ZNF850,
FBXO48, CYP17A1, NANOG, ZNF225, NKAP, FRRS1L, TTC7B, CA5B, RPS6KA5, SLC35E3, CRX, ZNF774, HNRNPA1P54, FAM153CP, WTIP, CYB5R5, RP5-1000K24.2, ZNF527, ZNF445, SEC14L6, HTN1, CYP1A2, RP11-307A17.2, AC110926.4, KIAA2012,
C8orf34, KLRD1, DNAL1, ACBD7, ZNF726, PKD1L2, MAGI2, ZNF347, FTO, MCF2L2, ZNF554, GTF2IP7, POTEC, WDPCP, RP11-58E21.1, RP11-169L17.3, C2orf92, FAM221A, CFAP74, RNF115, ZNF568, LDHAL6CP, ZNF793, CYP4F8, CLN5,
NPFFR1, CCDC30, GALR1, CDH18, FBXO40, KIF6, INTU, CACNA1A, ZNF506, OLA1P3, TSPAN10, CEACAM22P, OPRM1, CTD-2554C21.2, ZNF419, LIN28A, MGAT4C, ZNF470, FAM221B, ADAM32, EFCAB6, ZSCAN30, EFCAB12, ATXN3, MTO1,
ABRAXAS1, FAM227A, TNR, PPIAL4G, CA5A, PARP15, SLC36A2, LYRM7, DRC8, TRIM72, MTRFR, SCAND2P, LRCH3, KCNB1, ORAI2, PRND, OR7D2, ST8SIA5, SLC16A10, TRMT9B, FAM241A, PPP5D1P, TERB1, CHST12, WDR31,
TCTN1, KCNJ6, FGF13, CSMD3, ZBTB8A, SCD5, ZNF665, SLC27A5, DENND2C, ZNF605, TMEM213, CPAMD8, CEP89, CCDC144A, USP8, KYNU, AP4S1, PCDHA4, ZNF8, TNFRSF9, ZNF675, CFAP221, CFAP92, CFAP251, LGI1,
ZNF19, P2RX5-TAX1BP3, ASB3, CFAP97D1, CYP27C1, WHAMMP3, ARL10, PLA2G2C, KIR3DX1, C5AR2, SLC19A4P, YWHAQP5, TOGARAM2, BEND2, ZNF333, RFTN2, DNM1P46, NOS2P3, RPH3A, HYDIN, PLEKHD1, ZYG11A, PCDHGA6, KIAA1328, TTC34,
HAP1, ZNF670-ZNF695, ASB18, RP11-231P20.2, ZNF766, AP1M1, FLG2, ZC3H11D, SLC47A1, GFOD2, ZNF490, RHD, ADAMTSL3, C12orf60, TMEM212, PDE4DIP, RP11-624J6.2, ZNF101, ACSL6, SFXN2, CYSLTR1, CFAP69, DNAAF1, SLC4A8, MORN3,
SRARP, YIPF4, TMEM78, TEX9, HELB, RAD51D, GLIPR1L2, ABCA9, HTN3, ZNF791, ZNF765, SLC26A8, TMPRSS11B, ARHGAP22, MAS1, ADGRD2, CFAP107, PCDHGA8, ZNF562, ZFP42, ZNF483, ZNF626, CCDC27, VWA5B1, RIPPLY3,
CIMIP5, ZNF480, ANKRD20A19P, CA6, LLNLF-187D8.1, CTB-167G5.6, NEDD4, PCDH15, PNLIPRP1, SCLY, NME7, CYP46A1, FUT8, SCART1, ZNF677, SLITRK5, MYCBPAP, ATP6V0A2, GLB1L3, CDH7, TMC2, SLC4A5, PRDM14, SCRG1, RP11-111M22.2,
ZNF716, PSMD9, NOS1, COL28A1, ZNF788P, ZNF667, CCDC125, C2orf81, ORC4, SYT5, RPAP2, SLC24A2, GABPB2, C12orf76, CTC-539A10.7, ZNF713, MORC4, CYP3A43, TAF8, AL354828.1, GOLGA6L22, WHAMMP2, MLANA, ZNF268, TMEM116,
CNKSR3, AC111200.2, PAAF1, GADL1, SRGAP1, CTD-2521M24.4, CCDC38, LCLAT1, FAM47E, MAB21L3, TPTEP1, UNC80, SLC13A4, SLC1A6, NEGR1, MOBP, AP002962.1, CTD-2311M21.2, ZNF385C, KCNA7, SLC16A7, KCNV1, FBXO15, ZKSCAN3, RP11-570L14.1
